Gene set: positive regulation of mitochondrion organization
Species: Homo sapiens
Database: Harmonizome dataset GO Biological Process Annotations 2015
Description: Any process that increases the frequency, rate or extent of a process involved in the formation, arrangement of constituent parts, or disassembly of a mitochondrion. (Gene Ontology, GO_0010822)
Link: http://amigo.geneontology.org/amigo/term/GO:0010822
Set type: biological process

Genes (68):
- AKT1 (AKT serine/threonine kinase 1)
- AMBRA1 (autophagy and beclin 1 regulator 1)
- ATP5IF1 (ATP synthase inhibitory factor subunit 1)
- BAD (BCL2 associated agonist of cell death)
- BAK1 (BCL2 antagonist/killer 1)
- BAX (BCL2 associated X, apoptosis regulator)
- BCL2 (BCL2 apoptosis regulator)
- BCL2L11 (BCL2 like 11)
- BECN1 (beclin 1)
- BID (BH3 interacting domain death agonist)
- BIK (BCL2 interacting killer)
- BMF (Bcl2 modifying factor)
- BNIP3 (BCL2 interacting protein 3)
- C1QBP (complement C1q binding protein)
- CASP8 (caspase 8)
- CIDEB (cell death inducing DFFA like effector b)
- COA3 (cytochrome c oxidase assembly factor 3)
- COA8 (cytochrome c oxidase assembly factor 8)
- DNM1L (dynamin 1L)
- DYNLL1 (dynein light chain LC8-type 1)
- DYNLL2 (dynein light chain LC8-type 2)
- E2F1 (E2F transcription factor 1)
- FAM162A (family with sequence similarity 162 member A)
- FIS1 (fission, mitochondrial 1)
- GPER1 (G protein-coupled estrogen receptor 1)
- GSK3A (glycogen synthase kinase 3 alpha)
- GSK3B (glycogen synthase kinase 3 beta)
- GZMB (granzyme B)
- HRK (harakiri, BCL2 interacting protein)
- MAPK8 (mitogen-activated protein kinase 8)
- MARCHF5 (membrane associated ring-CH-type finger 5)
- MFF (mitochondrial fission factor)
- MGARP (mitochondria localized glutamic acid rich protein)
- MIEF1 (mitochondrial elongation factor 1)
- MIEF2 (mitochondrial elongation factor 2)
- MLLT11 (MLLT11 transcription factor 7 cofactor)
- MMP9 (matrix metallopeptidase 9)
- MOAP1 (modulator of apoptosis 1)
- MPV17L2 (MPV17 mitochondrial inner membrane protein like 2)
- MUL1 (mitochondrial E3 ubiquitin protein ligase 1)
- NMT1 (N-myristoyltransferase 1)
- NSUN4 (NOP2/Sun RNA methyltransferase 4)
- PARK7 (Parkinsonism associated deglycase)
- PDCD5 (programmed cell death 5)
- PINK1 (PTEN induced kinase 1)
- PLA2G6 (phospholipase A2 group VI)
- PLAUR (plasminogen activator, urokinase receptor)
- PMAIP1 (phorbol-12-myristate-13-acetate-induced protein 1)
- PPARGC1A (PPARG coactivator 1 alpha)
- PPIF (peptidylprolyl isomerase F)
- PPP3CC (protein phosphatase 3 catalytic subunit gamma)
- PPP3R1 (protein phosphatase 3 regulatory subunit B, alpha)
- PRKN (parkin RBR E3 ubiquitin protein ligase)
- PYCARD (PYD and CARD domain containing)
- SFN (stratifin)
- STOML2 (stomatin like 2)
- TFDP1 (transcription factor Dp-1)
- TNFSF10 (TNF superfamily member 10)
- TP53 (tumor protein p53)
- UQCC1 (ubiquinol-cytochrome c reductase complex assembly factor 1)
- UQCC2 (ubiquinol-cytochrome c reductase complex assembly factor 2)
- YWHAB (tyrosine 3-monooxygenase/tryptophan 5-monooxygenase activation protein beta)
- YWHAE (tyrosine 3-monooxygenase/tryptophan 5-monooxygenase activation protein epsilon)
- YWHAG (tyrosine 3-monooxygenase/tryptophan 5-monooxygenase activation protein gamma)
- YWHAH (tyrosine 3-monooxygenase/tryptophan 5-monooxygenase activation protein eta)
- YWHAQ (tyrosine 3-monooxygenase/tryptophan 5-monooxygenase activation protein theta)
- YWHAZ (tyrosine 3-monooxygenase/tryptophan 5-monooxygenase activation protein zeta)
- ZNF205 (zinc finger protein 205)
